Organism: Mus musculus (genes given as human orthologs)
Source: Harmonizome dataset MPO Gene-Phenotype Associations
Set type: phenotype
Association: gene-phenotype associations from phenotyping studies of knockout mice
Measurement: association by various assays depending on phenotype

Genes (31):
- BBC3 (BCL2 binding component 3)
- BBS4 (Bardet-Biedl syndrome 4)
- BCR (BCR activator of RhoGEF and GTPase)
- CELSR1 (cadherin EGF LAG seven-pass G-type receptor 1)
- CPB2 (carboxypeptidase B2)
- CTH (cystathionine gamma-lyase)
- ELK4 (ETS transcription factor ELK4)
- FPGS (folylpolyglutamate synthase)
- GPRC5C (G protein-coupled receptor class C group 5 member C)
- HYAL2 (hyaluronidase 2)
- LDHA (lactate dehydrogenase A)
- LYZ (lysozyme)
- NFE2L2 (NFE2 like bZIP transcription factor 2)
- NLRP1 (NLR family pyrin domain containing 1)
- NLRP3 (NLR family pyrin domain containing 3)
- PCMT1 (protein-L-isoaspartate (D-aspartate) O-methyltransferase)
- PFKM (phosphofructokinase, muscle)
- PILRA (paired immunoglobin like type 2 receptor alpha)
- PRDX1 (peroxiredoxin 1)
- PRF1 (perforin 1)
- PTGS2 (prostaglandin-endoperoxide synthase 2)
- RAB27A (RAB27A, member RAS oncogene family)
- RNF7 (ring finger protein 7)
- SEPTIN8 (septin 8)
- SLC1A1 (solute carrier family 1 member 1)
- SLC1A3 (solute carrier family 1 member 3)
- SLC5A10 (solute carrier family 5 member 10)
- STX11 (syntaxin 11)
- UACA (uveal autoantigen with coiled-coil domains and ankyrin repeats)
- UNC93B1 (unc-93B1 regulator of TLR signaling)
- WHRN (whirlin)

Set: abnormal lactate dehydrogenase level
abnormal level of the tetrameric enzyme that, along with the coenzyme NAD+, catalyzes the interconversion of lactate and pyruvate (Mammalian Phenotype Ontology, MP_0002943)
Link: http://www.informatics.jax.org/searches/Phat.cgi?id=MP:0002943
